abnormally decreased mass of chondrocranium
Xenopus laevis, Xenbase phenotype annotations

Abnormal(ly) decreased mass of chondrocranium (Temporary definition).

Identifier: XPO:0115588

Genes whose perturbation gives this phenotype (2):
- dse.L (dermatan sulfate epimerase L homeolog): morpholino injection PMID:27101845
- dse.S (dermatan sulfate epimerase S homeolog): morpholino injection PMID:27101845
